MSRB3 (Homo sapiens): relations recorded in curated interaction databases

MSRB3 interacts with AK2 (BioGRID) [PMID 31536960]; AK3 (BioGRID) [PMID 31536960]; AK4 (BioGRID) [PMID 31536960]; ASB13 (IntAct/BioGRID) [PMID 32296183]; ATG16L1 (BioGRID) [PMID 37689310]; AURKB (BioGRID) [PMID 31586073]; AZIN1 (BioGRID) [PMID 26186194]; BANP (IntAct/BioGRID) [PMID 32296183]; BAP1 (BioGRID) [PMID 34591877]; BTBD9 (IntAct/BioGRID) [PMID 28514442, 33961781]; BTRC (BioGRID) [PMID 37689310]; C1QL1 (IntAct/BioGRID) [PMID 28514442, 33961781]; CDK2AP2 (BioGRID) [PMID 33283408]; CHMP4B (BioGRID) [PMID 31586073]; CHMP4C (BioGRID) [PMID 31586073]; CIT (BioGRID) [PMID 31586073]; COA7 (BioGRID) [PMID 31536960]; COP1 (BioGRID) [PMID 37689310]; CTBP2 (IntAct/BioGRID) [PMID 32296183, 33961781]; DCAF10 (BioGRID) [PMID 37689310]; DCAF12 (BioGRID) [PMID 37689310]; DCAF4 (BioGRID) [PMID 37689310]; DCUN1D4 (IntAct/BioGRID) [PMID 28514442, 33961781]; DET1 (BioGRID) [PMID 37689310]; EEF1AKMT3 (IntAct/BioGRID) [PMID 32296183].
MSRB3 interacts with EFEMP1 (IntAct/BioGRID) [PMID 32296183]; EIF6 (IntAct/BioGRID) [PMID 32296183]; FAM168B (IntAct/BioGRID) [PMID 32296183]; FHL3 (IntAct/BioGRID) [PMID 32296183]; FTH1 (BioGRID) [PMID 33961781]; FXN (BioGRID) [PMID 31536960]; GABARAPL2 (BioGRID) [PMID 31536960]; GAPDH (BioGRID) [PMID 26344197]; GLRX5 (BioGRID) [PMID 31536960]; GOLGA2 (IntAct/BioGRID) [PMID 25416956, 32296183]; GPR37 (IntAct) [PMID 32814053]; GRN (IntAct) [PMID 32814053]; GUK1 (BioGRID) [PMID 31536960]; IFNA21 (IntAct/BioGRID) [PMID 28514442]; ISCA2 (BioGRID) [PMID 31536960]; KIF14 (BioGRID) [PMID 31586073]; KIF1B (IntAct) [PMID 32814053]; KIF20A (BioGRID) [PMID 31586073]; KLHL7 (IntAct/BioGRID) [PMID 28514442, 33961781]; KRT31 (IntAct/BioGRID) [PMID 32296183]; KRT34 (IntAct/BioGRID) [PMID 32296183]; KRT40 (IntAct/BioGRID) [PMID 32296183]; LCN2 (IntAct/BioGRID) [PMID 32296183]; LNX2 (IntAct/BioGRID) [PMID 21516116]; LYRM2 (BioGRID) [PMID 31536960].
MSRB3 interacts with MAPK8IP2 (IntAct/BioGRID) [PMID 25814554]; MED12L (IntAct/BioGRID) [PMID 32296183]; METTL15 (IntAct/BioGRID) [PMID 32296183]; METTL21A (IntAct/BioGRID) [PMID 32296183]; MGLL (IntAct/BioGRID) [PMID 32296183]; MOV10 (BioGRID) [PMID 22658674]; MTPN (BioGRID) [PMID 31536960]; NEFL (IntAct) [PMID 32814053]; NUDT19 (BioGRID) [PMID 31536960]; NUP43 (BioGRID) [PMID 37689310]; NXF1 (BioGRID) [PMID 22658674]; PICK1 (IntAct/BioGRID) [PMID 32296183]; PLEKHG4 (IntAct/BioGRID) [PMID 32296183]; POU6F2 (IntAct/BioGRID) [PMID 32296183]; PRC1 (BioGRID) [PMID 31586073]; PRDM4 (IntAct/BioGRID) [PMID 25416956]; PRDX5 (BioGRID) [PMID 31536960]; PSAP (BioGRID) [PMID 31536960]; PTRHD1 (BioGRID) [PMID 31536960]; RBP4 (IntAct/BioGRID) [PMID 28514442, 33961781]; REL (IntAct/BioGRID) [PMID 32296183]; RNF11 (IntAct) [PMID 32814053]; SKIC8 (IntAct/BioGRID) [PMID 32296183]; SNRNP40 (BioGRID) [PMID 37689310]; SNX21 (BioGRID) [PMID 33961781].
MSRB3 interacts with SPOP (IntAct/BioGRID) [PMID 28514442, 33961781]; SPRED1 (IntAct) [PMID 32814053]; SRI (BioGRID) [PMID 31536960]; STIM2 (IntAct/BioGRID) [PMID 28514442]; TBCA (BioGRID) [PMID 31536960]; TCF4 (IntAct/BioGRID) [PMID 25416956]; TCOF1 (BioGRID) [PMID 31536960]; TGOLN2 (BioGRID) [PMID 35696571]; TIGAR (BioGRID) [PMID 31536960]; TRIM23 (IntAct/BioGRID) [PMID 32296183]; TRIM55 (BioGRID) [PMID 31391242]; TRIM63 (BioGRID) [PMID 31391242]; TRIP6 (IntAct/BioGRID) [PMID 25416956]; TXN (BioGRID) [PMID 31536960]; TXN2 (BioGRID) [PMID 31536960]; TXNDC12 (BioGRID) [PMID 31536960]; UFSP1 (IntAct/BioGRID) [PMID 32296183]; VPS35 (IntAct) [PMID 24980502]; WDTC1 (BioGRID) [PMID 37689310]; WFS1 (IntAct) [PMID 32814053]; ZMYND12 (IntAct/BioGRID) [PMID 32296183].